Phenotype: resistance to chemicals: decreased (5-chloro-7-iodoquinolin-8-ol)
Species: Saccharomyces cerevisiae S288C
Database: Saccharomyces Genome Database phenotype annotations
Parent terms: is a resistance to chemicals: decreased

Genes whose perturbation gives this phenotype (151):
- APC1: null, systematic mutation set PMID:23202731
- ATG15 (triglyceride lipase ATG15): null, systematic mutation set PMID:23202731
- ATG3: null, systematic mutation set PMID:23202731
- ATG7: null, systematic mutation set PMID:23202731
- BCH2 (Bch2p): null, systematic mutation set PMID:23202731
- BET2 (Rab geranylgeranyltransferase BET2): null, systematic mutation set PMID:23202731
- BET3: null, systematic mutation set PMID:23202731
- BET4: null, systematic mutation set PMID:23202731
- BNI1: null, systematic mutation set PMID:23202731
- BOS1: null, systematic mutation set PMID:23202731
- BRE5: null, systematic mutation set PMID:23202731
- BSD2: null, systematic mutation set PMID:23202731
- BST1: null, systematic mutation set PMID:23202731
- CAF20: null, systematic mutation set PMID:23202731
- CCZ1: null, systematic mutation set PMID:23202731
- CDC27: null, systematic mutation set PMID:23202731
- CDC31: null, systematic mutation set PMID:23202731
- CHS5: null, systematic mutation set PMID:23202731
- CHS7: null, systematic mutation set PMID:23202731
- CMD1: null, systematic mutation set PMID:23202731
- COG4: null, systematic mutation set PMID:23202731
- COG5: null, systematic mutation set PMID:23202731
- COG6: null, systematic mutation set PMID:23202731
- COG7: null, systematic mutation set PMID:23202731
- COG8: null, systematic mutation set PMID:23202731
- COP1: null, systematic mutation set PMID:23202731
- COX10: null, systematic mutation set PMID:23202731
- DER1 (derlin): null, systematic mutation set PMID:23202731
- ECM29: null, systematic mutation set PMID:23202731
- EMP24: null, systematic mutation set PMID:23202731
- EMP47: null, systematic mutation set PMID:23202731
- EPS1: null, systematic mutation set PMID:23202731
- ERP1: null, systematic mutation set PMID:23202731
- ERP4: null, systematic mutation set PMID:23202731
- ERV14: null, systematic mutation set PMID:23202731
- ERV15: null, systematic mutation set PMID:23202731
- ERV25: null, systematic mutation set PMID:23202731
- ERV41: null, systematic mutation set PMID:23202731
- ESS1: null, systematic mutation set PMID:23202731
- GCN4: null, systematic mutation set PMID:23202731
- GET2: null, systematic mutation set PMID:23202731
- GET3: null, systematic mutation set PMID:23202731
- GGA2: null, systematic mutation set PMID:23202731
- GID8: null, systematic mutation set PMID:23202731
- GLO3: null, systematic mutation set PMID:23202731
- GOS1: null, systematic mutation set PMID:23202731
- GOT1: null, systematic mutation set PMID:23202731
- GPB1: null, systematic mutation set PMID:23202731
- GRH1 (Grh1p): null, systematic mutation set PMID:23202731
- GRR1: null, systematic mutation set PMID:23202731
- HEM1: null, systematic mutation set PMID:23202731
- HEM12: null, systematic mutation set PMID:23202731
- HEM2: null, systematic mutation set PMID:23202731
- HEM3: null, systematic mutation set PMID:23202731
- HRR25: null, systematic mutation set PMID:23202731
- HUL4: null, systematic mutation set PMID:23202731
- KAR2: null, systematic mutation set PMID:23202731
- LAS17: null, systematic mutation set PMID:23202731
- MCA1: null, systematic mutation set PMID:23202731
- MDJ1: null, systematic mutation set PMID:23202731
- MON1: null, systematic mutation set PMID:23202731
- MON2: null, systematic mutation set PMID:23202731
- MOT1: null, systematic mutation set PMID:23202731
- NEL1: null, systematic mutation set PMID:23202731
- NPL4: null, systematic mutation set PMID:23202731
- PAI3 (Pai3p): null, systematic mutation set PMID:23202731
- PEP3: null, systematic mutation set PMID:23202731
- PFU1: null, systematic mutation set PMID:23202731
- PHO80: null, systematic mutation set PMID:23202731
- PHO85: null, systematic mutation set PMID:23202731
- PHO86: null, systematic mutation set PMID:23202731
- PIM1: null, systematic mutation set PMID:23202731
- PKC1: null, systematic mutation set PMID:23202731
- PMT2: null, systematic mutation set PMID:23202731
- PRE3: null, systematic mutation set PMID:23202731
- PRE4: null, systematic mutation set PMID:23202731
- PRE5: null, systematic mutation set PMID:23202731
- PRE6: null, systematic mutation set PMID:23202731
- REG1: null, systematic mutation set PMID:23202731
- RER2: null, systematic mutation set PMID:23202731
- RET2: null, systematic mutation set PMID:23202731
- RHO1 (Rho family GTPase RHO1): null, systematic mutation set PMID:23202731
- RHO3 (Rho family GTPase RHO3): null, systematic mutation set PMID:23202731
- RMD5: null, systematic mutation set PMID:23202731
- RPN11: null, systematic mutation set PMID:23202731
- RPN12: null, systematic mutation set PMID:23202731
- RPN2: null, systematic mutation set PMID:23202731
- RPN3: null, systematic mutation set PMID:23202731
- RPN5: null, systematic mutation set PMID:23202731
- RPN6: null, systematic mutation set PMID:23202731
- RPN7: null, systematic mutation set PMID:23202731
- RPN8: null, systematic mutation set PMID:23202731
- RPN9: null, systematic mutation set PMID:23202731
- RPT1: null, systematic mutation set PMID:23202731
- RPT2: null, systematic mutation set PMID:23202731
- RPT3: null, systematic mutation set PMID:23202731
- RPT4: null, systematic mutation set PMID:23202731
- RPT5: null, systematic mutation set PMID:23202731
- RPT6 (proteasome regulatory particle base subunit RPT6): null, systematic mutation set PMID:23202731
- RSP5: null, systematic mutation set PMID:23202731
- SAR1: null, systematic mutation set PMID:23202731
- SEC1: null, systematic mutation set PMID:23202731
- SEC10 (exocyst subunit SEC10): null, systematic mutation set PMID:23202731
- SEC13: null, systematic mutation set PMID:23202731
- SEC14: null, systematic mutation set PMID:23202731
- SEC16: null, systematic mutation set PMID:23202731
- SEC21: null, systematic mutation set PMID:23202731
- SEC22: null, systematic mutation set PMID:23202731
- SEC24: null, systematic mutation set PMID:23202731
- SEC27: null, systematic mutation set PMID:23202731
- SEC31: null, systematic mutation set PMID:23202731
- SEC5: null, systematic mutation set PMID:23202731
- SEC61: null, systematic mutation set PMID:23202731
- SNF7: null, systematic mutation set PMID:23202731
- SNF8: null, systematic mutation set PMID:23202731
- SOP4: null, systematic mutation set PMID:23202731
- SPA2 (Spa2p): null, systematic mutation set PMID:23202731
- SRN2: null, systematic mutation set PMID:23202731
- SSO2: null, systematic mutation set PMID:23202731
- STP22: null, systematic mutation set PMID:23202731
- TDH3: null, classical genetics PMID:30031471
- TRE1: null, systematic mutation set PMID:23202731
- TRS23: null, systematic mutation set PMID:23202731
- TRX2: null, systematic mutation set PMID:23202731
- UBC1: null, systematic mutation set PMID:23202731
- UBP3: null, systematic mutation set PMID:23202731
- UBX6 (Ubx6p): null, systematic mutation set PMID:23202731
- USA1 (Usa1p): null, systematic mutation set PMID:23202731
- VAM3: null, systematic mutation set PMID:23202731
- VAM6 (Vam6p): null, systematic mutation set PMID:23202731
- VAM7: null, systematic mutation set PMID:23202731
- VID30: null, systematic mutation set PMID:23202731
- VPS15: null, systematic mutation set PMID:23202731
- VPS16: null, systematic mutation set PMID:23202731
- VPS20: null, systematic mutation set PMID:23202731
- VPS25: null, systematic mutation set PMID:23202731
- VPS28: null, systematic mutation set PMID:23202731
- VPS33 (tethering complex ATP-binding subunit VPS33): null, systematic mutation set PMID:23202731
- VPS36: null, systematic mutation set PMID:23202731
- VPS41: null, systematic mutation set PMID:23202731
- VPS51: null, systematic mutation set PMID:23202731
- VPS8: null, systematic mutation set PMID:23202731
- VTC2: null, systematic mutation set PMID:23202731
- VTI1: null, systematic mutation set PMID:23202731
- YAH1: null, systematic mutation set PMID:23202731
- YIF1: null, systematic mutation set PMID:23202731
- YOS1: null, systematic mutation set PMID:23202731
- YOS9: null, systematic mutation set PMID:23202731
- YPT31: null, systematic mutation set PMID:23202731
- YPT52: null, systematic mutation set PMID:23202731
- YPT7: null, systematic mutation set PMID:23202731
